Organism: Homo sapiens
Source: Enrichr library PFOCR Pathways 2023
Set type: genes read from a pathway figure of a published paper
Resource: https://pfocr.wikipathways.org/

Genes (29):
NR1I3, CA1, STAT1, JAK2, PIAS3, PIR, EP300, TYK2, CLCF1, HRAS, GFAP, PTPN2, JAK3, FHL1, GRB2, MAG, PIM1, JAK1, PTPN11, PKLR, PIAS2, CSF3, STAT3, STAM, CSF3R,
PIAS1, PML, IL21, MTOR

Gene set: PMC7313395 F2
Study: PMC7313395
